Haliotis walallensis: curated Gene Ontology annotations
Source: UniProt-GOA
Evidence codes: ISS sequence or structural similarity

acrosomal lumen (cellular component, GO:0043160)
- Q01384 (Egg-lysin): located in, ISS

single fertilization (biological process, GO:0007338)
- Q01384: involved in, ISS
